Organism: Rattus norvegicus
Source: Rat Genome Database disease ontology annotations
Evidence codes: ISO sequence orthology

Genes annotated directly (1):
- Grap (GRB2-related adaptor protein): ISO from OMIM; ISO from ClinVar PMID:25741868

Disease: autosomal recessive nonsyndromic deafness 114
An autosomal recessive nonsyndromic deafness characterized by congenital profound sensorineural hearing loss that has material basis in homozygous or compound heterozygous mutation in the GRAP gene on chromosome 17p11.2.
Identifier: DOID:0111642
Synonyms: autosomal recessive deafness 114; DFNB114; hearing loss, autosomal recessive 114
Parent terms: is a autosomal recessive nonsyndromic deafness
